Cortistatin-A
Homo sapiens, Probes & Drugs

Targets (6):
- CCNC (cyclin C): biochemical pActivity 8.11
- CDK19 (cyclin dependent kinase 19): inhibitor; biochemical pActivity 8.0
- CDK8 (cyclin dependent kinase 8): biochemical pActivity 8.11
- PRKACA (protein kinase cAMP-activated catalytic subunit alpha): biochemical pActivity 5.46
- ROCK1 (Rho associated coiled-coil containing protein kinase 1): inhibitor; biochemical pActivity 6.6
- ROCK2 (Rho associated coiled-coil containing protein kinase 2): inhibitor; biochemical pActivity 6.66
